Organism: Homo sapiens
Source: ChEA3 tissue library, adipose
Content: genes co-expressed with the factor in samples of this tissue

Co-expressed genes (299):
KIF27 POLR1HASP TAOK1 ZNF701 SLC71A3P ZC3H12B FER1L5 SUGT1 NBPF1 CASP8AP2 PARGP1 BMS1P1 LRRC37BP1 TUNAR SMIM8 ZNF19 PKD2L2 ZNF154 AC093642.5 LASP1NB SHISAL2A SPDYE1 TTC6 ANKRD20A5P MED6
SMIM31 RP11-755J8.1 DUXAP9 CSNK1G1 IFT38 ZFP90 SUGT1P3 ALG1L2 ZNF718 BMS1P2 ADAM20P1 CC2D2B RP11-52B19.10 NKAPP1 TMF1 GUSBP2 RP11-295P9.13 ZNF529 RP11-458D21.5 TPTE2P2 ATP6AP1L ANKRD18A LINC00680 CTTNBP2NL BMS1P22
FRRS1L NFATC3 TIMM23B OR2A1 RP11-506B6.7 INSL6 ZC3H10 SDHAP1 ASXL3 BMS1P4 AC007875.2 RP11-1023L17.1 ARK2N CTNNA2 RP11-353N4.5 RP3-449O17.1 ZNF839 ZNF267 SYT16 SERTAD4BP RP11-381O7.3 OR2C3 SHISA6 RP11-43F13.1 BMS1
KCNJ13 RPL23AP18 FAM91A1 RP11-507M3.1 KIZ AKAP17BP RGS8 VSTM2A TIRAP KCNJ10 HNRNPU TAS2R12P ZNF550 RRN3P2 CFAP47 CD99P1 CALCB AF011889.5 FAM90A12 CARD14 RP11-23J9.7 CSPG4P10 PDPK2P CSPG4P11 TAF1
RP11-308D16.2 ZNF765 BMS1P17 ROCK1 PRSS51 ZNF727 YTHDF3 AC006116.20 CPSF1P1 AC005154.7 MGAM2 BP-2171C21.2 LINC00674 CCDC196 RSU1P3 LRRC37B RSU1P2 FUT4 EEF1DP7 FAM161B RP11-848P1.9 CCDC150P1 RP11-574E24.3 CDH9 AC092835.2
RP3-454G6.2 RP11-119D9.4 OR52H2P ENPP7P5 PPP1R2 SIGLEC11 CCDC175 RP11-481L19.3 CREB1 RP11-100G15.12 CEP164P1 KRT18P60 RPL23AP64 RP11-885B4.2 HAPSTR1 ZP3RP LRRC7 ACKR5 ENPP7P1 RP13-726E6.2 RP11-403I13.4 SERPINA15P CTB-167G5.6 SCN1A RP11-184J23.2
ANKRD20A1 KRT18P31 SERTM2 RP11-508N22.9 AC004381.8 ANTXRLP1 CTD-2207L17.1 AC129778.2 RP13-210D15.4 ADAM21 GUCY2C RP11-686G8.1 TRIM31 SCG3 RP11-848G14.2 RP11-697N18.3 IQCC RP11-330M2.4 RPS10P14 AMZ1 GPR79P LCT OR6F1 RPL23AP11 KRT18P7
TSGA13 PTEN RP11-574K11.31 CLVS2 SPDYE18 ANKRD18CP TRGV2 RPL13P6 ZNF785 EDRF1 HMGN2P35 RP11-433C9.3 TRGV1 RUNDC3A SPINK7 GNRHR ZNF839P1 ENPP7P4 CTXND1 AC016582.2 ARMH4 CTD-2666L21.1 RP11-403I13.9 NKX6-2 SCAMP1
NUDT3 PFN1P4 RP11-6B6.3 CYP4A27P RP11-346M5.1 AC000095.12 TRGV3 SRARP UBE2L2 SYT13 AGAP13P PDXDC2P AC009120.3 DPPA2P4 ANOS2P GHRL RP11-84A14.6 RP11-613H2.1 CTD-2313N18.7 MATN1 CYP4A26P SRGAP2 RAB40AL ACSM4 GRM5
SLC39A12 XX-FW81066F1.2 DUXAP8 RFPL2 CEACAM20 MRPL35P3 DEFB109B RP11-741G21.1 RP11-382B18.5 RP11-113C12.4 CTC-295J13.3 SEPTIN14P19 SCIMP RP11-77K12.5 RNY4P13 UGT2B17 PNOC CTD-2285G11.1 GAD1 RP11-303G3.6 INHCAP STPG4 NBPF5P NR2E3 FAM91A3P
UHRF2P1 C3orf85 RP11-343C2.7 GLUD1P2 HNRNPA1P7 R3HDM2 DEFB109A RP11-402G3.3 ALPI ALPP COX7BP2 GPR61 AC007272.3 SIGLEC22P HSFY2 RP11-15B24.3 CPLX3 PFN1P3 SPTLC1P1 ANKRD62P1 CLSTN2 PPP1R2P1 CR848007.2 AP005242.1 TMEM191C
LGALS9DP HCG22 FAM25A RP1-37E16.12 ZCCHC18 CTD-2547E10.6 RNASE7 RPL23AP34 RFPL1 ZBTB35 RP11-815J4.6 CLCA4 AF001550.9 MS4A15 RP11-307N16.6 GLYCAM1 RP13-210D15.9 UBE2Q2P6 PTCHD3P1 FRG1HP RP5-1059H15.1 CALML3 OR2A42 RP11-466F5.6

Transcription factor: ZNF525 (zinc finger protein 525)
